Set: GOMF_CYCLIN_DEPENDENT_PROTEIN_KINASE_ACTIVITY
Species: Homo sapiens
Database: MSigDB 2026.2.Hs, GO molecular function
Description: cyclin-dependent protein kinase activity
Exact source: GO:0097472

Members (30):
- CCND3 (cyclin D3)
- CDK19 (cyclin dependent kinase 19)
- CDK11B (cyclin dependent kinase 11B)
- VRK3 (VRK serine/threonine kinase 3)
- CDK12 (cyclin dependent kinase 12)
- CDK1 (cyclin dependent kinase 1)
- CDK9 (cyclin dependent kinase 9)
- CDKL5 (cyclin dependent kinase like 5)
- CDK14 (cyclin dependent kinase 14)
- CDK8 (cyclin dependent kinase 8)
- CDKL4 (cyclin dependent kinase like 4)
- CDKL3 (cyclin dependent kinase like 3)
- CDK17 (cyclin dependent kinase 17)
- CDK4 (cyclin dependent kinase 4)
- CDK15 (cyclin dependent kinase 15)
- CDKL1 (cyclin dependent kinase like 1)
- CDK18 (cyclin dependent kinase 18)
- CDK2 (cyclin dependent kinase 2)
- CDK10 (cyclin dependent kinase 10)
- CDKL2 (cyclin dependent kinase like 2)
- CDK13 (cyclin dependent kinase 13)
- CDK3 (cyclin dependent kinase 3)
- CDK11A (cyclin dependent kinase 11A)
- CDK20 (cyclin dependent kinase 20)
- CDK5 (cyclin dependent kinase 5)
- MOK (MOK protein kinase)
- CDK7 (cyclin dependent kinase 7)
- CDK16 (cyclin dependent kinase 16)
- CCNK (cyclin K)
- CDK6 (cyclin dependent kinase 6)
